Organism: Saccharomyces cerevisiae S288C
Source: Gene Ontology annotations
Aspect: cellular component
Evidence codes: IPI physical interaction

Genes annotated directly (2):
- RAD23 (Rad23p): part of, IPI PMID:16401726
- PNG1 (peptide-N4-(N-acetyl-beta-glucosaminyl)asparagine amidase): part of, IPI PMID:16401726

GO term: PNGase complex
A protein complex responsible for the catalysis of the reaction: 4-N-(N-acetyl-D-glucosaminyl)-protein + H2O = N-acetyl-beta-D-glucosaminylamine + peptide L-aspartate. This reaction is the hydrolysis of an N4-(acetyl-beta-D-glucosaminyl)asparagine residue in which the N-acetyl-D-glucosamine residue may be further glycosylated, to yield a (substituted) N-acetyl-beta-D-glucosaminylamine and the peptide containing an aspartic residue.
Identifier: GO:0120125
Parent terms: is a peptidase complex
